Organism: Aspergillus nidulans FGSC A4
Source: Gene Ontology annotations
Aspect: molecular function
Evidence codes: IBA biological aspect of ancestor; IEA electronic annotation

Genes annotated directly (1):
- ANIA_06055 (biotin--): enables, IBA; IEA

GO term: biotin--[biotin carboxyl-carrier protein] ligase activity
Catalysis of the reaction: ATP + biotin + L-lysyl-[protein] = AMP + diphosphate + H+ + N(6)-biotinyl-L-lysyl-[protein].
Identifier: GO:0004077
Synonyms: biotin-protein ligase activity
Parent terms: is a ligase activity, forming carbon-nitrogen bonds; is a catalytic activity, acting on a protein
